# myofibrillar myopathy 11

Organism: Drosophila melanogaster
Source: Alliance of Genome Resources disease annotations
Evidence codes: IEA electronic annotation

A myofibrillar myopathy that is characterized by onset of slowly progressive proximal muscle weakness in the first decade of life and that has material basis in homozygous or compound heterozygous mutation in the UNC45B gene on chromosome 17q11.

Associated genes (1):
- unc-45 (uncoordinated 45): implicated via orthology, IEA based on UNC45B (Hsa)

Identifier: DOID:0081338
Synonyms: congenital myopathy with eccentric cores; MFM11
Parent terms: is a myofibrillar myopathy
